Neonatal hypoglycemia
Homo sapiens, DisGeNET, all sources

UMLS: C0158986
Class: Disease or Syndrome

Score 0.1 to 0.3 (45):
HNF4A, HNF1A, GCK, TBX19, AKT2, ATP5F1D, BLK, CDKN1C, CEL, CYP11A1, DBH, FBP1, MTOR, GALC, GPC3, GYS2, HADH, HSD3B2, IGF2, INS, PDX1, KCNJ11, KCNQ1, NEUROD1, PAX4,
PROP1, ABCC8, UCP2, KDM6A, KLF11, PIGQ, TRIP11, ZMPSTE24, KCNQ1OT1, APPL1, WAC, POMP, PRKAG2, ASXL2, GATAD2B, NSD1, CLPB, DNAJC19, H19, H19-ICR

Score below 0.1, mostly text-mined (10):
- ALDH7A1 (aldehyde dehydrogenase 7 family member A1)
- GH1 (growth hormone 1)
- HIF1A (hypoxia inducible factor 1 subunit alpha)
- FOXA2 (forkhead box A2)
- IGFBP3 (insulin like growth factor binding protein 3)
- NHS (NHS actin remodeling regulator)
- PCK1 (phosphoenolpyruvate carboxykinase 1)
- POMC (proopiomelanocortin)
- HLTF (helicase like transcription factor)
- MLYCD (malonyl-CoA decarboxylase)
